Disease: mastoiditis
Species: Danio rerio
Database: Alliance of Genome Resources disease annotations
Description: A middle ear disease characterized by an inflammation of the mucosal lining of the mastoid antrum and the mastoid air cell system inside the mastoid process.
Identifier: DOID:0060322
Synonyms: mastoiditides
Parent terms: is a osteomyelitis; is a otitis media
Evidence codes: IEA electronic annotation

Associated genes (9):
- crp3 (C-reactive protein 3): marker via orthology, IEA based on CRP (Hsa)
- apcs (amyloid P component, serum): marker via orthology, IEA based on CRP (Hsa)
- crp5 (c-reactive protein, pentraxin-related 5): marker via orthology, IEA based on CRP (Hsa)
- crp7 (C-reactive protein 7): marker via orthology, IEA based on CRP (Hsa)
- crp6 (C-reactive protein 6): marker via orthology, IEA based on CRP (Hsa)
- rela (RELA proto-oncogene, NF-kB subunit a): marker via orthology, IEA based on RELA (Hsa)
- crp4 (C-reactive protein 4): marker via orthology, IEA based on CRP (Hsa)
- tlr4ba (toll-like receptor 4b, duplicate a): marker via orthology, IEA based on TLR4 (Hsa)
- tlr2 (toll-like receptor 2): marker via orthology, IEA based on TLR2 (Hsa)
